# Limitation of joint mobility

Organism: Homo sapiens
Source: Human Phenotype Ontology gene annotations
Further genes annotated only to more specific terms: 336

A reduction in the freedom of movement of one or more joints.

Genes with this phenotype in their diseases (90):
- ABCA12 (ATP binding cassette subfamily A member 12): Harlequin ichthyosis (ORPHA:457, frequent)
- ACVR1 (activin A receptor type 1): Fibrodysplasia ossificans progressiva (ORPHA:337, very frequent)
- ADAMTS10 (ADAM metallopeptidase with thrombospondin type 1 motif 10): Weill-Marchesani syndrome (ORPHA:3449, frequent)
- ADAMTS17 (ADAM metallopeptidase with thrombospondin type 1 motif 17): Weill-Marchesani syndrome (ORPHA:3449, frequent)
- ADAMTSL2 (ADAMTS like 2): Geleophysic dysplasia (ORPHA:2623, frequent)
- ADAT3 (adenosine deaminase tRNA specific 3): Intellectual disability-strabismus syndrome (ORPHA:363528, occasional)
- ADCY6 (adenylate cyclase 6): Hypomyelination neuropathy-arthrogryposis syndrome (ORPHA:2680, very frequent)
- ALG1 (ALG1 chitobiosyldiphosphodolichol beta-mannosyltransferase): ALG1-CDG (ORPHA:79327, occasional)
- ALOX12B (arachidonate 12-lipoxygenase, 12R type): Self-improving collodion baby (ORPHA:281122, very frequent)
- ALOXE3 (arachidonate epidermal lipoxygenase 3): Self-improving collodion baby (ORPHA:281122, very frequent)
- ANKH (ANKH inorganic pyrophosphate transport regulator): Familial calcium pyrophosphate deposition (ORPHA:1416, occasional)
- APC (APC regulator of Wnt signaling pathway): Desmoid tumor (ORPHA:873, occasional)
- ASXL1 (ASXL transcriptional regulator 1): Bohring-Opitz syndrome (ORPHA:97297, frequent)
- BHLHA9 (basic helix-loop-helix family member a9): Tibial aplasia-ectrodactyly syndrome (ORPHA:3329, frequent)
- BMPR1B (bone morphogenetic protein receptor type 1B): Fibular aplasia-complex brachydactyly syndrome (ORPHA:2639, very frequent)
- CBS (cystathionine beta-synthase): classic homocystinuria (OMIM:236200)
- CCN2 (cellular communication network factor 2): kyphomelic dysplasia (OMIM:211350); spondyloepimetaphyseal dysplasia, Li-Shao-Li type (OMIM:621099, 9/11)
- CCN6 (cellular communication network factor 6): Progressive pseudorheumatoid dysplasia (ORPHA:1159, frequent)
- CD96 (CD96 molecule): C syndrome (ORPHA:1308, frequent)
- CHRNG (cholinergic receptor nicotinic gamma subunit): Autosomal recessive multiple pterygium syndrome (ORPHA:2990, very frequent)
- CKAP2L (cytoskeleton associated protein 2L): Filippi syndrome (ORPHA:3255, frequent)
- CLCF1 (cardiotrophin like cytokine factor 1): Crisponi syndrome (ORPHA:1545, frequent)
- CNTNAP1 (contactin associated protein 1): Hypomyelination neuropathy-arthrogryposis syndrome (ORPHA:2680, very frequent)
- COL11A2 (collagen type XI alpha 2 chain): Autosomal recessive otospondylomegaepiphyseal dysplasia (ORPHA:1427, occasional)
- COL2A1 (collagen type II alpha 1 chain): Spondylometaphyseal dysplasia, 'corner fracture' type (ORPHA:93315, frequent); spondyloepiphyseal dysplasia with metatarsal shortening (OMIM:609162, 5/5); Kniest dysplasia (OMIM:156550)
- COMP (cartilage oligomeric matrix protein): Multiple epiphyseal dysplasia type 1 (ORPHA:93308, occasional)
- CRLF1 (cytokine receptor like factor 1): Crisponi syndrome (ORPHA:1545, frequent)
- CTNNB1 (catenin beta 1): Desmoid tumor (ORPHA:873, occasional)
- DYM (dymeclin): Smith-McCort dysplasia 1 (OMIM:607326, 1/1); Dyggve-Melchior-Clausen disease (OMIM:223800, 7/15)
- ERCC6 (ERCC excision repair 6, chromatin remodeling factor): Cockayne syndrome type 2 (OMIM:133540)
- ERCC8 (ERCC excision repair 8, CSA ubiquitin ligase complex subunit): Cockayne syndrome type 1 (OMIM:216400)
- EXT1 (exostosin glycosyltransferase 1): Multiple osteochondromas (ORPHA:321, frequent)
- EXT2 (exostosin glycosyltransferase 2): Multiple osteochondromas (ORPHA:321, frequent)
- F8 (coagulation factor VIII): Moderate hemophilia A (ORPHA:169805, occasional); Severe hemophilia A (ORPHA:169802, occasional)
- FBN1 (fibrillin 1): Stiff skin syndrome (ORPHA:2833, very frequent); geleophysic dysplasia 2 (OMIM:614185, 19/19); Weill-Marchesani syndrome (ORPHA:3449, frequent); 1 more
- FGFR2 (fibroblast growth factor receptor 2): Pfeiffer syndrome type 3 (ORPHA:93260, very frequent); Pfeiffer syndrome type 2 (ORPHA:93259, very frequent)
- FGFR3 (fibroblast growth factor receptor 3): Thanatophoric dysplasia type 2 (ORPHA:93274, occasional)
- FLNA (filamin A): Otopalatodigital syndrome type 1 (ORPHA:90650, very frequent)
- FN1 (fibronectin 1): Spondylometaphyseal dysplasia, 'corner fracture' type (ORPHA:93315, frequent)
- GBE1 (1,4-alpha-glucan branching enzyme 1): Adult polyglucosan body disease (ORPHA:206583, occasional)
- GDF5 (growth differentiation factor 5): Fibular aplasia-complex brachydactyly syndrome (ORPHA:2639, very frequent)
- GLE1 (GLE1 RNA export mediator): Lethal congenital contracture syndrome type 1 (ORPHA:1486, frequent)
- GNAS (GNAS complex locus): Progressive osseous heteroplasia (ORPHA:2762, very frequent)
- GNPNAT1 (glucosamine-phosphate N-acetyltransferase 1): rhizomelic dysplasia, Ain-Naz type (OMIM:619598, 6/6)
- GNPTAB (N-acetylglucosamine-1-phosphate transferase subunits alpha and beta): mucolipidosis type II (OMIM:252500, 1/7); Mucolipidosis type II (ORPHA:576, frequent); mucolipidosis type III, alpha/beta (OMIM:252600, 1/1)
- GPKOW (G-patch domain and KOW motifs): Lethal intrauterine growth restriction-cortical malformation-congenital contractures syndrome (ORPHA:2570, very frequent)
- GUSB (glucuronidase beta): mucopolysaccharidosis type 7 (OMIM:253220, 22/26)
- HERC1 (HECT and RLD domain containing E3 ubiquitin protein ligase family member 1): Megalencephaly-severe kyphoscoliosis-overgrowth syndrome (ORPHA:457359, occasional)
- HPGD (15-hydroxyprostaglandin dehydrogenase): Pachydermoperiostosis (ORPHA:2796, frequent); hypertrophic osteoarthropathy, primary, autosomal recessive, 1 (OMIM:259100)
- HSPG2 (heparan sulfate proteoglycan 2): Dyssegmental dysplasia, Silverman-Handmaker type (ORPHA:1865, frequent)
- IDUA (alpha-L-iduronidase): Scheie syndrome (ORPHA:93474, very frequent); Hurler syndrome (ORPHA:93473, very frequent); Hurler-Scheie syndrome (ORPHA:93476, very frequent)
- LEMD3 (LEM domain containing 3): Isolated osteopoikilosis (ORPHA:166119, occasional)
- LGI4 (leucine rich repeat LGI family member 4): Hypomyelination neuropathy-arthrogryposis syndrome (ORPHA:2680, very frequent)
- LIFR (LIF receptor subunit alpha): Stüve-Wiedemann syndrome (ORPHA:3206, frequent)
- LMBR1 (limb development membrane protein 1): Syndactyly type 4 (ORPHA:93405, occasional); Laurin-Sandrow syndrome (ORPHA:2378, frequent)
- LMNA (lamin A/C): Mandibuloacral dysplasia with type A lipodystrophy (ORPHA:90153, very frequent); Atypical Werner syndrome (ORPHA:79474, very frequent); Hutchinson-Gilford progeria syndrome (ORPHA:740, frequent); 1 more
- LTBP2 (latent transforming growth factor beta binding protein 2): Weill-Marchesani syndrome (ORPHA:3449, frequent)
- LTBP3 (latent transforming growth factor beta binding protein 3): Geleophysic dysplasia (ORPHA:2623, frequent)
- MAF (MAF bZIP transcription factor): Aymé-Gripp syndrome (ORPHA:1272, frequent)
- MAFB (MAF bZIP transcription factor B): Multicentric carpo-tarsal osteolysis with or without nephropathy (ORPHA:2774, very frequent)
- MVK (mevalonate kinase): Hyperimmunoglobulinemia D with periodic fever (ORPHA:343, occasional)
- MYH3 (myosin heavy chain 3): Autosomal recessive multiple pterygium syndrome (ORPHA:2990, very frequent)
- MYH8 (myosin heavy chain 8): Trismus-pseudocamptodactyly syndrome (ORPHA:3377, very frequent)
- NOD2 (nucleotide binding oligomerization domain containing 2): Blau syndrome (ORPHA:90340, very frequent)
- NOTCH3 (notch receptor 3): Infantile myofibromatosis (ORPHA:2591, occasional)
- PDGFRB (platelet derived growth factor receptor beta): Infantile myofibromatosis (ORPHA:2591, occasional)
- PHEX (phosphate regulating endopeptidase X-linked): X-linked hypophosphatemia (ORPHA:89936, occasional)
- PIEZO2 (piezo type mechanosensitive ion channel component 2): Gordon syndrome (ORPHA:376, occasional)
- PLP1 (proteolipid protein 1): Spastic paraplegia type 2 (ORPHA:99015, occasional)
- POR (cytochrome p450 oxidoreductase): Congenital adrenal hyperplasia due to cytochrome P450 oxidoreductase deficiency (ORPHA:95699, occasional)
- PSTPIP1 (proline-serine-threonine phosphatase interacting protein 1): PAPA syndrome (ORPHA:69126, very frequent)
- PTDSS1 (phosphatidylserine synthase 1): Lenz-Majewski hyperostotic dysplasia (ORPHA:2658, occasional)
- SCN4A (sodium voltage-gated channel alpha subunit 4): Myotonia permanens (ORPHA:99735, occasional)
- SHH (sonic hedgehog signaling molecule): Syndactyly type 4 (ORPHA:93405, occasional)
- SLC25A19 (solute carrier family 25 member 19): Amish lethal microcephaly (ORPHA:99742, occasional)
- SLC26A2 (solute carrier family 26 member 2): Multiple epiphyseal dysplasia type 4 (ORPHA:93307, frequent)
- SLCO2A1 (solute carrier organic anion transporter family member 2A1): Pachydermoperiostosis (ORPHA:2796, frequent)
- SMAD4 (SMAD family member 4): Myhre syndrome (OMIM:139210, 11/11)
- SMARCB1 (SWI/SNF related BAF chromatin remodeling complex subunit B1): Atypical teratoid rhabdoid tumor (ORPHA:99966, frequent)
- TBX4 (T-box transcription factor 4): 17q23.1q23.2 microdeletion syndrome (ORPHA:261279, occasional)
- TGFB1 (transforming growth factor beta 1): Camurati-Engelmann disease (ORPHA:1328, frequent)
- TGM1 (transglutaminase 1): Self-improving collodion baby (ORPHA:281122, very frequent)
- TNFRSF11B (TNF receptor superfamily member 11b): Familial calcium pyrophosphate deposition (ORPHA:1416, occasional)
- TRAPPC2 (trafficking protein particle complex subunit 2): Spondyloepiphyseal dysplasia tarda (ORPHA:93284, frequent); spondyloepiphyseal dysplasia tarda, X-linked (OMIM:313400)
- TREM2 (triggering receptor expressed on myeloid cells 2): Nasu-Hakola disease (ORPHA:2770, very frequent)
- TYROBP (transmembrane immune signaling adaptor TYROBP): Nasu-Hakola disease (ORPHA:2770, very frequent)
- USP9X (ubiquitin specific peptidase 9 X-linked): X-linked female restricted facial dysmorphism-short stature-choanal atresia-intellectual disability (ORPHA:480880, occasional)
- ZC4H2 (zinc finger C4H2-type containing): Wieacker-Wolff syndrome (ORPHA:3454, very frequent)
- ZMPSTE24 (zinc metallopeptidase STE24): Hutchinson-Gilford progeria syndrome (ORPHA:740, frequent)
- ZNHIT3 (zinc finger HIT-type containing 3): PEHO syndrome (ORPHA:2836, frequent)

Identifier: HP:0001376
Synonyms: Decreased joint mobility; Decreased mobility of joints; Limited joint mobility; Limited joint motion
Parent terms: is a Abnormality of joint mobility
Child terms with annotated genes: Joint stiffness (200); Limited elbow movement (173); Restricted large joint movement (2); Limited interphalangeal movement (3); Decreased movement range in interphalangeal joints (3); Limited wrist movement (16); Limited shoulder movement (13); Scapulohumeral synostosis (1); Restricted chest movement (1); Limited hip movement (25); Limitation of knee mobility (41); Limitation of movement at ankles (9); Ankylosis (20)
